Organism: Rattus norvegicus
Source: Rat Genome Database disease ontology annotations
Evidence codes: ISO sequence orthology

Genes annotated directly (1):
- Chst3 (carbohydrate sulfotransferase 3): ISO from OMIM; ISO from ClinVar PMID:15215498

Disease: spondyloepiphyseal dysplasia with congenital joint dislocations
A spondyloepiphyseal dysplasia that is characterized by short stature of prenatal onset, joint dislocations (knees, hips, radial heads), club feet, and limitation of range of motion that can involve all large joints.
Identifier: DOID:0050813
Synonyms: CDMD; chondrodysplasia with multiple dislocations; CHST3-RELATED DISORDER; CHST3-related skeletal dysplasia; HSD; humero-spinal dysostosis
Parent terms: is a physical disorder; is a spondyloepiphyseal dysplasia
